Kinome_2443
Homo sapiens, DSigDB

Evidence: kinase inhibitor profiling, Roche panel

Targets (2):
- PLK4 (polo like kinase 4): Ki 7.94328 nM
- PLK3 (polo like kinase 3): Ki 12.5893 nM
